# rosmarinic acid

Organism: Homo sapiens
Source: Harmonizome dataset CTD Gene-Chemical Interactions
Set type: chemical
Association: gene-chemical associations by manual literature curation
Measurement: association by literature curation

The 1-carboxy-2-(2,4-dihydroxyphenyl)ethyl ester of trans-caffeic acid. (Chemical Entities of Biological Interest Ontology, CHEBI_17226)

Genes (7):
- ADAM17 (ADAM metallopeptidase domain 17)
- CXCL1 (C-X-C motif chemokine ligand 1)
- DNMT1 (DNA methyltransferase 1)
- IL1B (interleukin 1 beta)
- PARG (poly(ADP-ribose) glycohydrolase)
- PROCR (protein C receptor)
- TNF (tumor necrosis factor)

Link: http://ctdbase.org/detail.go?type=chem&acc=C041376
